pancreatic squamous cell carcinoma
Homo sapiens, Rat Genome Database disease ontology annotations

A squamous cell carcinoma located in the pancreas.

Identifier: DOID:0080323
Parent terms: is a squamous cell carcinoma; is a pancreatic cancer
Evidence codes: IAGP association of genotype and phenotype

Genes annotated directly (1):
- CHEK2 (checkpoint kinase 2): IAGP from ClinVar
